Organism: Homo sapiens
Source: Enrichr library GTEx Tissues V8 2023
Set type: genes expressed above or below average in a tissue or tissue sample
Resource: https://gtexportal.org/home/

Up-regulated or higher (100):
- FABP5 (fatty acid binding protein 5)
- CALML3 (calmodulin like 3)
- TMPRSS11D (transmembrane serine protease 11D)
- PRSS27 (serine protease 27)
- OTOP3 (otopetrin 3)
- CLCA2 (chloride channel accessory 2)
- MUC21 (mucin 21, cell surface associated)
- GJB2 (gap junction protein beta 2)
- LY6D (lymphocyte antigen 6 family member D)
- MPZL2 (myelin protein zero like 2)
- SPRR1A (small proline rich protein 1A)
- TTC9 (tetratricopeptide repeat domain 9)
- RAET1E (retinoic acid early transcript 1E)
- KRT6A (keratin 6A)
- SFN (stratifin)
- TMPRSS11A (transmembrane serine protease 11A)
- RIPK4 (receptor interacting serine/threonine kinase 4)
- BARX2 (BARX homeobox 2)
- S100A16 (S100 calcium binding protein A16)
- DYNAP (dynactin associated protein)
- EPGN (epithelial mitogen)
- A2ML1 (alpha-2-macroglobulin like 1)
- SOX15 (SRY-box transcription factor 15)
- KRT6C (keratin 6C)
- CRNN (cornulin)
- RNF223 (ring finger protein 223)
- MALL (mal, T cell differentiation protein like)
- RHCG (Rh family C glycoprotein)
- PAX9 (paired box 9)
- DSC2 (desmocollin 2)
- S100A14 (S100 calcium binding protein A14)
- SACK1H (scaffolding CK1 anchoring protein H)
- KRT15 (keratin 15)
- SPRR2D (small proline rich protein 2D)
- NMU (neuromedin U)
- RAET1L (retinoic acid early transcript 1L)
- SACK1A (scaffolding CK1 anchoring protein A)
- ERO1A (endoplasmic reticulum oxidoreductase 1 alpha)
- S100A2 (S100 calcium binding protein A2)
- EPHA1 (EPH receptor A1)
- PPL (periplakin)
- ECM1 (extracellular matrix protein 1)
- TMEM184A (transmembrane protein 184A)
- ESPL1 (extra spindle pole bodies like 1, separase)
- TTLL12 (tubulin tyrosine ligase like 12)
- CYSRT1 (cysteine rich tail 1)
- IL1RN (interleukin 1 receptor antagonist)
- DSG3 (desmoglein 3)
- CAPN14 (calpain 14)
- EPHA2 (EPH receptor A2)
- SPINK5 (serine peptidase inhibitor Kazal type 5)
- SIM2 (SIM bHLH transcription factor 2)
- ANXA1 (annexin A1)
- CSTA (cystatin A)
- KRT6B (keratin 6B)
- RHOD (ras homolog family member D)
- S100A8 (S100 calcium binding protein A8)
- CNFN (cornifelin)
- TXNDC17 (thioredoxin domain containing 17)
- SERPINB3 (serpin family B member 3)
- TGM3 (transglutaminase 3)
- TTC22 (tetratricopeptide repeat domain 22)
- GIPC1 (GIPC PDZ domain containing family member 1)
- ZNF185 (zinc finger protein 185 with LIM domain)
- SPRR2A (small proline rich protein 2A)
- FGFBP1 (fibroblast growth factor binding protein 1)
- SERPINB13 (serpin family B member 13)
- PRSS22 (serine protease 22)
- AQP3 (aquaporin 3 (Gill blood group))
- EVPLL (envoplakin like)
- ALDH3A1 (aldehyde dehydrogenase 3 family member A1)
- TMPRSS4 (transmembrane serine protease 4)
- GPR78 (G protein-coupled receptor 78)
- KLK13 (kallikrein related peptidase 13)
- GNA15 (G protein subunit alpha 15)
- TRIM16 (tripartite motif containing 16)
- EMP1 (epithelial membrane protein 1)
- UGT1A7 (UDP glucuronosyltransferase family 1 member A7)
- FAM110C (family with sequence similarity 110 member C)
- MAL (mal, T cell differentiation protein (MAL blood group))
- KRT13 (keratin 13)
- USH1G (USH1 protein network component sans)
- PITX1 (paired like homeodomain 1)
- CIMAP2 (ciliary microtubule associated protein 2)
- GSTP1 (glutathione S-transferase pi 1)
- TMPRSS11B (transmembrane serine protease 11B)
- TMEM40 (transmembrane protein 40)
- VSIG10L (V-set and immunoglobulin domain containing 10 like)
- KLK12 (kallikrein related peptidase 12)
- CRABP2 (cellular retinoic acid binding protein 2)
- CSTB (cystatin B)
- TGM1 (transglutaminase 1)
- ADH7 (alcohol dehydrogenase 7 (class IV), mu or sigma polypeptide)
- SPRR3 (small proline rich protein 3)
- KRT4 (keratin 4)
- PADI1 (peptidyl arginine deiminase 1)
- TBX6 (T-box transcription factor 6)
- KLK10 (kallikrein related peptidase 10)
- CAPN1 (calpain 1)
- GBP6 (guanylate binding protein family member 6)

Gene list: Esophagus - Mucosa Male 50-59
